Organism: Homo sapiens
Source: Harmonizome dataset InterPro Predicted Protein Domain Annotations
Set type: protein domain
Association: protein-protein domain associations by sequence similarity to domain signatures
Measurement: association by computational motif search

Genes (9):
- AGAP1 (ArfGAP with GTPase domain, ankyrin repeat and PH domain 1)
- AGAP2 (ArfGAP with GTPase domain, ankyrin repeat and PH domain 2)
- AGAP3 (ArfGAP with GTPase domain, ankyrin repeat and PH domain 3)
- CPLANE2 (ciliogenesis and planar polarity effector complex subunit 2)
- LRRK1 (leucine rich repeat kinase 1)
- LRRK2 (leucine rich repeat kinase 2)
- RABL6 (RAB, member RAS oncogene family like 6)
- RHOT1 (ras homolog family member T1)
- RHOT2 (ras homolog family member T2)

Gene list: Mitochondrial Rho-like
Link: https://www.ebi.ac.uk/interpro/entry/IPR013684
